Organism: Mus musculus
Source: Rat Genome Database disease ontology annotations
Further genes annotated only to more specific terms: 3080
Evidence codes: IMP mutant phenotype; ISO sequence orthology

Genes annotated directly (65):
- Abcb1a (ATP-binding cassette, sub-family B member 1A): susceptibility, ISO PMID:16107775
- Abcb1b (ATP-binding cassette, sub-family B member 1B): ISO PMID:16619498
- Arpc2 (actin related protein 2/3 complex, subunit 2): ISO PMID:25107436
- Bcl2l1 (BCL2-like 1): ISO PMID:8625322
- Bcl2l2 (BCL2-like 2): disease progression, ISO PMID:10638987
- Birc7 (baculoviral IAP repeat-containing 7): ISO PMID:21122381
- Borcs5 (BLOC-1 related complex subunit 5): susceptibility, ISO PMID:27354594
- Braf (B-Raf proto-oncogene, serine/threonine kinase): disease progression, ISO PMID:24500602
- Brd8 (bromodomain containing 8): disease progression, ISO PMID:19787264
- Ca12 (carbonic anhydrase 12): severity, ISO PMID:10666387
- Ccdc17 (coiled-coil domain containing 17): susceptibility, ISO PMID:27354594
- Cd44 (CD44 antigen): disease progression, ISO PMID:16425351
- Cyp24a1 (cytochrome P450, family 24, subfamily a, polypeptide 1): susceptibility, ISO PMID:28009432
- Cyp4f16 (cytochrome P450, family 4, subfamily f, polypeptide 16): susceptibility, ISO PMID:27354594
- Dnmt3b (DNA methyltransferase 3B): susceptibility, ISO PMID:19626461
- Dok3 (docking protein 3): susceptibility, ISO PMID:27354594
- Emx2 (empty spiracles homeobox 2): exacerbates, ISO PMID:28830374
- Erbb3 (erb-b2 receptor tyrosine kinase 3): severity, ISO PMID:16507107
- Ercc6 (excision repair cross-complementing rodent repair deficiency, complementation group 6): ISO PMID:22966016
- Ezh2 (enhancer of zeste 2 polycomb repressive complex 2 subunit): disease progression, ISO PMID:21926398
- Fam151a (family with sequence simliarity 151, member A): susceptibility, ISO PMID:27354594
- Fgfr2 (fibroblast growth factor receptor 2): treatment, ISO PMID:31255687
- Flt3 (FMS-like tyrosine kinase 3): severity, ISO PMID:33075166
- Fos (Fos proto-oncogene, AP-1 transcription factor subunit): ISO PMID:8264230
- Gata6 (GATA binding protein 6): severity, ISO PMID:24452072
- Gjb3 (gap junction protein, beta 3): susceptibility, ISO PMID:27354594
- Gpx4 (glutathione peroxidase 4): susceptibility, ISO PMID:18850177
- Gsk3b (glycogen synthase kinase 3 beta): ISO PMID:21609933
- Gstm1 (glutathione S-transferase, mu 1): ISO PMID:12421502
- Gstt1 (glutathione S-transferase, theta 1): ISO PMID:12421502 | onset, ISO PMID:12682546
- Hpca (hippocalcin): severity, ISO PMID:22696308
- Ier2 (immediate early response 2): disease progression, ISO PMID:22120713
- Il16 (interleukin 16): susceptibility, ISO PMID:27354594
- Jun (Jun proto-oncogene, AP-1 transcription factor subunit): ISO PMID:8264230
- Junb (jun B proto-oncogene, AP-1 transcription factor subunit): ISO PMID:10874008
- Kcnh1 (potassium voltage-gated channel, subfamily H (eag-related), member 1): severity, ISO PMID:17289873
- Kdr (kinase insert domain protein receptor): severity, ISO PMID:25372416 | treatment, ISO PMID:26325365
- Kmt2b (lysine (K)-specific methyltransferase 2B): ISO PMID:22713656
- Mapk1 (mitogen-activated protein kinase 1): treatment, ISO PMID:25405740
- Mapk3 (mitogen-activated protein kinase 3): treatment, ISO PMID:25405740
- Mapk8 (mitogen-activated protein kinase 8): ISO PMID:21122381
- Mir31 (microRNA 31): ISO PMID:21658006
- Msh2 (mutS homolog 2): disease progression, IMP PMID:11604476
- Myd88 (myeloid differentiation primary response gene 88): exacerbates, ISO PMID:28533893
- Ncoa2 (nuclear receptor coactivator 2): ISO PMID:19198856
- Nod2 (nucleotide-binding oligomerization domain containing 2): susceptibility, ISO PMID:27354594
- Pcsk4 (proprotein convertase subtilisin/kexin type 4): susceptibility, ISO PMID:27354594
- Rab24 (RAB24, member RAS oncogene family): susceptibility, ISO PMID:27354594
- Rac1 (Rac family small GTPase 1): disease progression, ISO PMID:30926638
- Raf1 (Raf1 proto-oncogene, serine/threonine kinase): ISO PMID:21122381
- Rgs5 (regulator of G-protein signaling 5): susceptibility, ISO PMID:27354594
- Rictor (RPTOR independent companion of MTOR, complex 2): disease progression, ISO PMID:27729429
- Rnaset2a (ribonuclease T2A): ISO PMID:27014725
- Rsph1 (radial spoke head 1 homolog (Chlamydomonas)): susceptibility, ISO PMID:27354594
- Runx1 (runt related transcription factor 1): ISO PMID:29747153
- Slc7a5 (solute carrier family 7 (cationic amino acid transporter, y+ system), member 5): disease progression, ISO PMID:32359697
- Smarcb1 (SWI/SNF related BAF chromatin remodeling complex subunit B1): disease progression, ISO PMID:27184481
- Stat5b (signal transducer and activator of transcription 5B): ameliorates, ISO PMID:23733954 | disease progression, ISO PMID:21826656
- Stra6 (stimulated by retinoic acid gene 6): ISO PMID:11358845
- Tpst1 (protein-tyrosine sulfotransferase 1): susceptibility, ISO PMID:27354594
- Trp53 (transformation related protein 53): ISO PMID:8264230
- Trp73 (transformation related protein 73): exacerbates, ISO PMID:19956069
- Tyms (thymidylate synthase): ISO PMID:10226549
- Utp23 (UTP23 small subunit processome component): susceptibility, ISO PMID:26553438
- Xrcc1 (X-ray repair complementing 1): treatment, ISO PMID:19908066

Shown not to apply (1):
- Socs1 (suppressor of cytokine signaling 1): no association, ISO PMID:25339048

Disease: colorectal adenocarcinoma
A colorectal carcinoma that derives from epithelial cells of glandular origin.
Identifier: DOID:0050861
Synonyms: ADENOCARCINOMA OF THE LARGE INTESTINE
Parent terms: is a colorectal carcinoma; is a adenocarcinoma
Child terms with annotated genes: rectum adenocarcinoma (10); colon adenocarcinoma (3096)
